Organism: Homo sapiens
Source: miEAA, miRWalk Diseases mature

microRNAs (12):
hsa-miR-449c-5p, hsa-miR-15a-5p, hsa-miR-145-5p, hsa-let-7g-5p, hsa-miR-222-3p, hsa-miR-185-5p, hsa-miR-107, hsa-miR-31-5p, hsa-miR-221-3p, hsa-miR-451a, hsa-miR-16-5p, hsa-miR-21-5p

microRNA set: Carcinoma Non-Small-Cell Lung
